Organism: Homo sapiens
Source: ChEA3 tissue library, all tissues
Content: genes co-expressed with the factor in samples of this tissue

Co-expressed genes (300):
DPYSL2, FAM117B, NPAP1, RP11-851M3.1, SRSF3, PTBP2, CXADR, MORF4L1, FLVCR1, PPIHP1, SRP9, EIF4E, AC005307.3, MRPL42, MLLT11, SUMO1, ZNF649, GABRB3, RP11-54I5.1, STMN1, TERF1, NREP, ZNF93, NAE1, LRRTM4,
ZNF121, ENAH, ZNF286A, NOVA1, ZNF286B, NANOG, NUP54, QRSL1P3, UOX, ZNF714, TAS2R46, SUMO2, WNK3, ELOVL6, HDAC2, ZFP42, HNRNPDL, RBBP4, ACAT2, SUGT1, PSMA3, DCX, CALM2, CRIPTO3, EIF4EP2,
NAA15, MTF2, SKIL, RP1-152L7.5, N4BP2, ADD2, UBE2V2, BTF3L4, ZNF91, FNBP1L, ZNF738, MSANTD2, UBE2N, JAKMIP2, PPAT, GDAP1, NLGN4X, LDHB, MMS22L, CBX5, L1TD1, USP44, HMGB1, TET1, SOX4,
COX6CP13, SRP19, ZNF253, PSMC6, DCAF13, ZC2HC1A, MAP2, DHX36, WTAP, SNRPN, FGF13, TMSB15A, LSM12, SOX11, TUBA1A, SINHCAF, TP53BP1, PAFAH1B3, HIBCH, HAUS1, MMADHC, SSB, HELLS, POGZ, FKBP3,
TMEM167A, SKP1, CCDC138, TOX, PDS5B, CD24, CD200, GPRASP3, DCLRE1C, EIF1B, MSANTD3-TMEFF1, H2AZ1, MAPK1IP1L, RP11-849H4.2, ALG6, POLR3G, GTF2E1, ZNF670, ZNF124, GSTA4, NASP, CPSF3, IDH1, CEP128, DNAJA1,
SMARCAD1, TRIM36, DNMT3A, SMC3, ZNF354C, SRP14, CA14, CTTNBP2, ZNF33A, ZNF660, ZNF280C, AC022182.2, PSMD14, KLHL7, PAFAH1B2, CRIPTO, CCDC90B, TMEM209, ZNF527, PHIP, FDFT1, ORC3, PAK1IP1, CRMP1, ZNF826P,
ATAT1, MSH2, SP4, ZNF431, C17orf75, CBX3P3, ZNF827, ANKRD10, KLHL28, ATRX, SNRPE, DCP2, ZNF559, ZNF43, RO60, ARL17B, ZNF451, MPP3, FANCM, ZNF425, ZNF626, NR6A1, RP11-33B1.1, RP11-100G15.7, CCDC82,
TLK1, ST8SIA2, RPAIN, CSRNP3, SLC39A10, FANCL, ZCCHC10, VBP1, AASDHPPT, EEF1E1, ZNF570, ZSCAN12, SRSF6, ZNF281, PRDX3, BAG4, ZNF667, MOB4, CEP15, SARNP, CBR4, KHDRBS2, CEP97, RUNX1T1, PRR4,
CHD7, TIA1, ESCO1, C1orf52, SRSF7, ZNF92, BEX3, ZNF273, RP11-420K10.1, PPIP5K2, HSDL1, MARCHF6, SLX4IP, ZNF138, C3orf70, CFL1P1, CEP41, ZNF675, TRMT10C, EXOSC8, RAMAC, DRAXIN, RRN3P1, ZNF770, ILDR2,
BBS4, FRMPD4, DCUN1D4, TMEM41B, C6orf62, ZNF84, ANKRD26, VASH2, LCORL, CEP170, AASS, SRSF10, ZNF426, OR4A14P, XRCC5, LCOR, HMGB3, MRPL39, TMEM170A, RP11-456J20.1, PSMB5, RUFY2, HACD3, FASTKD2, ANKRD18CP,
MAP1B, VSIG10, CHEK2, RNFT1P3, DGUOK, KIAA1586, SMARCE1, ZNF695, ZNF430, ZIK1, CTDSPL2, ZNF300, ETNK1, CWC22, TXNDC9, NVL, USP3, CEP57, SRRM4, NUDT15, PIAS2, NPM1, MPDZ, ZNF260, DFFA,
YTHDF2, TMEM33, PPIAP2, USP33, HPF1, RANBP17, AL365202.1, DLX1, ZNF737, ZFP14, ZNF606, ZNF382, OSTC, UNC5D, THUMPD1, GLB1L3, ANP32E, WSB1, INSL6, CSTF1, ZNF883, RMND1, JPT1, BCAT1, UBE2W

Transcription factor: ZNF195 (zinc finger protein 195)
